regulation of smooth muscle cell differentiation
Homo sapiens, Gene Ontology annotations

Any process that modulates the frequency, rate or extent of smooth muscle cell differentiation.

Identifier: GO:0051150
Parent terms: is a regulation of muscle cell differentiation
Regulates: regulates smooth muscle cell differentiation
Child terms with annotated genes: negative regulation of smooth muscle cell differentiation (21); positive regulation of smooth muscle cell differentiation (24); regulation of vascular associated smooth muscle cell differentiation (25); regulation of ureter smooth muscle cell differentiation (1); regulation of kidney smooth muscle cell differentiation (1)
Aspect: biological process
Evidence codes: ISS sequence or structural similarity; TAS traceable author statement

Genes annotated directly (3):
- FGFR2 (fibroblast growth factor receptor 2): involved in, ISS
- MYOCD (myocardin): involved in, TAS PMID:17215356
- SRF (serum response factor): involved in, TAS PMID:17215356

Further genes annotated to more specific terms (42):
- MIR125B1 (microRNA 125b-1)
- FGF9 (fibroblast growth factor 9)
- NFATC1 (nuclear factor of activated T cells 1)
- MIR199B (microRNA 199b)
- MIR1-1 (microRNA 1-1)
- MIR34A (microRNA 34a)
- MIR22 (microRNA 22)
- FOXO4 (forkhead box O4)
- HEY2 (hes related family bHLH transcription factor with YRPW motif 2)
- RBPMS2 (RNA binding protein, mRNA processing factor 2)
- PDGFB (platelet derived growth factor subunit B)
- KIT (KIT proto-oncogene, receptor tyrosine kinase)
- MIR15B (microRNA 15b)
- PIAS1 (protein inhibitor of activated STAT 1)
- DNMT1 (DNA methyltransferase 1)
- EFEMP2 (EGF-like fibulin extracellular matrix protein 2)
- NOTCH1 (notch receptor 1)
- GPER1 (G protein-coupled estrogen receptor 1)
- MIR18A (microRNA 18a)
- MIR100 (microRNA 100)
- PDCD4 (programmed cell death 4)
- HEY1 (hes related family bHLH transcription factor with YRPW motif 1)
- MIR424 (microRNA 424)
- MIR26A1 (microRNA 26a-1)
- MIR21 (microRNA 21)
- MIR140 (microRNA 140)
- SOD2 (superoxide dismutase 2)
- MIR145 (microRNA 145)
- MECP2 (methyl-CpG binding protein 2)
- SHH (sonic hedgehog signaling molecule)
- SMARCD3 (SWI/SNF related BAF chromatin remodeling complex subunit D3)
- SIRT1 (sirtuin 1)
- RCAN1 (regulator of calcineurin 1)
- MIR221 (microRNA 221)
- EREG (epiregulin)
- NOTCH4 (notch receptor 4)
- NFATC2 (nuclear factor of activated T cells 2)
- NOTCH2 (notch receptor 2)
- NFATC3 (nuclear factor of activated T cells 3)
- ENG (endoglin)
- OLFM2 (olfactomedin 2)
- CTH (cystathionine gamma-lyase)
